# evoked postsynaptic current variant WBPhenotype:0001316

Organism: Caenorhabditis elegans
Source: WormEnrichr library Phenotypes WormBase 2018
Set type: genes associated with a phenotype

Genes (25):
- acr-16 (Acetylcholine receptor subunit alpha-type acr-16)
- mps-1 (MiRP K channel accessory Subunit)
- lev-8 (AcetylCholine Receptor)
- nra-2 (Nicalin)
- unc-77 (Sodium leak channel NALCN)
- oig-4 (Immunoglobulin domain-containing protein oig-4)
- dbl-1 (Protein dbl-1)
- rps-19 (Small ribosomal subunit protein eS19)
- F58H1.7 (Prohormone-4)
- unc-64 (Syntaxin-1A homolog)
- unc-26 (Synaptojanin)
- R186.13 (ncRNA)
- unc-43 (Calcium/calmodulin-dependent protein kinase II association-domain domain-containing protein;Calcium/calmodulin-dependent protein kinase type II)
- eat-4 (Major facilitator superfamily (MFS) profile domain-containing protein;putative vesicular glutamate transporter eat-4)
- snt-1 (C2 domain-containing protein;Synaptotagmin-1)
- unc-13 (Phorbol ester/diacylglycerol-binding protein unc-13;Protein kinase C)
- unc-38 (Acetylcholine receptor subunit alpha-type unc-38)
- shw-3 (BTB domain-containing protein)
- unc-47 (Vesicular GABA transporter)
- nra-4 (Nicotinic receptor-associated protein 4)
- stn-1 (Syntrophin-1)
- slo-1 (BK channel;Calcium-activated potassium channel slo-1)
- glr-1 (Glutamate receptor 1)
- stg-2 (STarGazin (mammalian calcium channel) homolog)
- unc-49 (Gamma-aminobutyric acid receptor subunit beta;Neur_chan_memb domain-containing protein;Neurotransmitter-gated ion-channel ligand-binding domain-containing protein;Neurotransmitter-gated ion-channel transmembrane domain-containing protein;uncharacterized protein)
